# Atg12-Atg5-Atg16 complex (GO:0034274)

Organism: Homo sapiens
Source: miEAA, GO Annotations indirect mature

microRNAs (79):
hsa-miR-19b-3p hsa-let-7e-5p hsa-miR-196a-5p hsa-miR-939-3p hsa-miR-6860 hsa-miR-92a-3p hsa-miR-107 hsa-miR-1285-3p hsa-miR-142-3p hsa-miR-802 hsa-miR-34a-5p hsa-miR-23b-3p hsa-miR-3187-5p hsa-miR-101-3p hsa-miR-5189-5p hsa-miR-1827 hsa-miR-4500 hsa-miR-103a-3p hsa-miR-181a-5p hsa-miR-224-3p hsa-miR-6512-3p hsa-miR-6086 hsa-miR-6720-5p hsa-miR-106b-5p hsa-miR-6504-3p
hsa-miR-30b-5p hsa-miR-6831-5p hsa-miR-200b-5p hsa-miR-9-5p hsa-miR-3158-5p hsa-miR-6511a-5p hsa-miR-1910-3p hsa-miR-4451 hsa-let-7d-5p hsa-let-7i-5p hsa-miR-20a-5p hsa-miR-1247-3p hsa-miR-633 hsa-miR-4684-3p hsa-miR-612 hsa-miR-17-3p hsa-miR-455-3p hsa-miR-548ao-3p hsa-let-7a-5p hsa-miR-519d-3p hsa-miR-3927-3p hsa-miR-1227-3p hsa-miR-196a-3p hsa-miR-17-5p hsa-miR-98-5p
hsa-miR-299-5p hsa-miR-4703-5p hsa-miR-6807-5p hsa-miR-19a-3p hsa-let-7c-5p hsa-miR-3942-5p hsa-miR-1205 hsa-miR-661 hsa-miR-377-5p hsa-miR-20b-5p hsa-miR-582-5p hsa-miR-106a-3p hsa-miR-5697 hsa-miR-30d-5p hsa-miR-335-5p hsa-miR-188-3p hsa-miR-200b-3p hsa-let-7f-5p hsa-let-7g-5p hsa-miR-4458 hsa-miR-1184 hsa-miR-93-5p hsa-miR-550b-2-5p hsa-miR-6799-5p hsa-miR-885-5p
hsa-let-7b-5p hsa-miR-6849-3p hsa-miR-30e-5p hsa-miR-2355-3p
